# GATAD2B

Organism: Homo sapiens
Source: miEAA, NPInter mature

microRNAs (101):
hsa-miR-103a-2-5p, hsa-miR-106a-3p, hsa-miR-106b-3p, hsa-miR-107, hsa-miR-1208, hsa-miR-122-3p, hsa-miR-124-3p, hsa-miR-1248, hsa-miR-125a-3p, hsa-miR-126-3p, hsa-miR-1275, hsa-miR-1284, hsa-miR-138-2-3p, hsa-miR-146a-3p, hsa-miR-155-3p, hsa-miR-17-3p, hsa-miR-185-3p, hsa-miR-186-3p, hsa-miR-1913, hsa-miR-192-3p, hsa-miR-193b-3p, hsa-miR-19a-3p, hsa-miR-19b-1-5p, hsa-miR-19b-2-5p, hsa-miR-2053,
hsa-miR-20a-3p, hsa-miR-20b-3p, hsa-miR-21-3p, hsa-miR-2110, hsa-miR-2115-3p, hsa-miR-217-5p, hsa-miR-219a-2-3p, hsa-miR-221-3p, hsa-miR-223-3p, hsa-miR-224-3p, hsa-miR-23b-3p, hsa-miR-25-3p, hsa-miR-299-3p, hsa-miR-302f, hsa-miR-31-3p, hsa-miR-3130-3p, hsa-miR-3148, hsa-miR-3150a-3p, hsa-miR-3163, hsa-miR-3175, hsa-miR-3182, hsa-miR-3185, hsa-miR-3190-5p, hsa-miR-32-3p, hsa-miR-324-3p,
hsa-miR-331-3p, hsa-miR-33b-3p, hsa-miR-34a-3p, hsa-miR-34c-3p, hsa-miR-363-3p, hsa-miR-367-3p, hsa-miR-4257, hsa-miR-4269, hsa-miR-4279, hsa-miR-4292, hsa-miR-4306, hsa-miR-4327, hsa-miR-449a, hsa-miR-449b-3p, hsa-miR-491-3p, hsa-miR-494-3p, hsa-miR-497-3p, hsa-miR-500a-3p, hsa-miR-501-3p, hsa-miR-504-5p, hsa-miR-505-3p, hsa-miR-515-3p, hsa-miR-519d-3p, hsa-miR-519e-3p, hsa-miR-520a-3p,
hsa-miR-520d-3p, hsa-miR-522-3p, hsa-miR-524-3p, hsa-miR-525-3p, hsa-miR-526b-3p, hsa-miR-548a-3p, hsa-miR-548b-3p, hsa-miR-548e-3p, hsa-miR-548f-3p, hsa-miR-548p, hsa-miR-548t-5p, hsa-miR-555, hsa-miR-561-3p, hsa-miR-570-3p, hsa-miR-573, hsa-miR-590-3p, hsa-miR-592, hsa-miR-625-3p, hsa-miR-6807-3p, hsa-miR-7-2-3p, hsa-miR-744-3p, hsa-miR-760, hsa-miR-766-3p, hsa-miR-92a-1-5p, hsa-miR-92b-3p,
hsa-miR-93-3p
